# MZ1-PC

Organism: Homo sapiens
Source: Harmonizome dataset COSMIC Cell Line Gene CNV Profiles
Set type: cell line
Association: gene-cell line associations by copy number variation of gene across cell lines
Measurement: copy number variation by microarray

cell line derived from pancreas (Catalogue of Somatic Mutations In Cancer)

High copy number (42):
SNAI1, UBE2V1, PEDS1-UBE2V1, SLC9A8, SPATA2, B4GALT5, PEDS1, RNF114, CEBPB, BCAS4, PARD6B, DPM1, MOCS3, KCNG1, MIR645, RIPOR3, ADNP, PTPN1, NFATC2, ZFP64, CYP24A1, TSHZ2, MIR4756, PFDN4, SUMO1P1,
BCAS1, ZNF217, BHLHE41, MIR920, RASSF8, RASSF8-AS1, MIR4302, SSPN, ITPR2, LINC00477, SOX5, LINC02909, BCAT1, IRAG2, DNAI7, ETFRF1, KRAS

Low copy number (3):
FCGR1CP, LOC388692, ALG1L2
